# nuclear pore organization (GO:0006999)

Organism: Homo sapiens
Source: miEAA, GO Annotations indirect mature

microRNAs (249):
hsa-miR-3120-3p hsa-miR-17-3p hsa-miR-4478 hsa-miR-6849-3p hsa-miR-1827 hsa-miR-765 hsa-miR-4422 hsa-miR-548e-5p hsa-miR-5692c hsa-miR-6090 hsa-miR-93-5p hsa-miR-619-3p hsa-miR-6805-3p hsa-miR-376a-2-5p hsa-miR-6773-3p hsa-miR-4294 hsa-miR-4252 hsa-miR-1279 hsa-miR-153-5p hsa-miR-5696 hsa-miR-4328 hsa-miR-4486 hsa-miR-218-5p hsa-miR-4496 hsa-miR-6754-5p
hsa-miR-3198 hsa-miR-215-3p hsa-miR-122b-3p hsa-miR-6727-3p hsa-miR-665 hsa-miR-4775 hsa-miR-6726-5p hsa-miR-605-3p hsa-miR-27b-3p hsa-miR-7156-5p hsa-miR-6868-3p hsa-miR-3925-3p hsa-miR-4273 hsa-miR-8067 hsa-miR-6086 hsa-miR-26a-5p hsa-miR-125b-5p hsa-miR-6089 hsa-miR-3680-5p hsa-miR-6812-3p hsa-miR-518a-5p hsa-miR-374a-5p hsa-miR-4477a hsa-miR-216b-5p hsa-miR-362-3p
hsa-miR-5189-5p hsa-miR-527 hsa-miR-944 hsa-miR-370-5p hsa-miR-1227-3p hsa-miR-8055 hsa-miR-4529-5p hsa-miR-519d-5p hsa-miR-17-5p hsa-miR-1266-5p hsa-miR-6500-3p hsa-miR-6722-3p hsa-miR-6860 hsa-miR-3156-3p hsa-miR-3192-5p hsa-miR-6508-5p hsa-miR-340-3p hsa-miR-4518 hsa-miR-326 hsa-miR-5695 hsa-miR-4533 hsa-miR-619-5p hsa-miR-4307 hsa-miR-5006-5p hsa-miR-644a
hsa-miR-4786-5p hsa-miR-204-3p hsa-miR-4762-5p hsa-miR-375-3p hsa-miR-421 hsa-miR-6807-5p hsa-miR-5680 hsa-miR-874-5p hsa-miR-485-5p hsa-miR-6771-3p hsa-miR-1289 hsa-miR-5591-3p hsa-miR-4441 hsa-miR-1285-3p hsa-miR-6811-5p hsa-miR-377-5p hsa-miR-3158-5p hsa-miR-20a-5p hsa-miR-1298-3p hsa-miR-4649-3p hsa-miR-4677-5p hsa-miR-1301-3p hsa-miR-3614-5p hsa-miR-210-3p hsa-miR-6132
hsa-miR-1226-3p hsa-miR-4309 hsa-miR-651-5p hsa-miR-548c-3p hsa-miR-1184 hsa-miR-18b-3p hsa-miR-3664-3p hsa-miR-181b-5p hsa-miR-188-3p hsa-miR-6876-5p hsa-miR-4760-3p hsa-miR-3148 hsa-miR-2467-3p hsa-miR-3651 hsa-miR-5691 hsa-miR-5007-5p hsa-miR-3941 hsa-miR-330-5p hsa-miR-205-3p hsa-miR-3126-3p hsa-miR-34a-5p hsa-miR-4699-3p hsa-miR-3973 hsa-miR-508-5p hsa-miR-6894-3p
hsa-miR-1303 hsa-miR-3672 hsa-miR-6511b-5p hsa-miR-4717-3p hsa-miR-4722-3p hsa-miR-92a-3p hsa-miR-6884-5p hsa-miR-19b-3p hsa-miR-769-5p hsa-miR-224-5p hsa-miR-615-3p hsa-miR-374b-5p hsa-miR-30a-3p hsa-miR-514a-5p hsa-miR-519d-3p hsa-miR-4270 hsa-miR-6817-5p hsa-miR-920 hsa-miR-33a-3p hsa-miR-323a-3p hsa-miR-6864-3p hsa-miR-4487 hsa-miR-652-3p hsa-miR-455-5p hsa-miR-519e-5p
hsa-miR-106b-5p hsa-miR-222-3p hsa-miR-6721-5p hsa-miR-3714 hsa-miR-4314 hsa-miR-6847-5p hsa-miR-19a-3p hsa-miR-6779-3p hsa-miR-668-3p hsa-miR-4793-3p hsa-miR-30d-3p hsa-miR-6739-3p hsa-miR-8081 hsa-miR-3202 hsa-miR-3646 hsa-miR-129-1-3p hsa-miR-590-3p hsa-miR-129-5p hsa-miR-100-3p hsa-miR-27a-3p hsa-miR-3187-3p hsa-miR-4646-5p hsa-miR-664b-3p hsa-miR-4668-5p hsa-miR-3663-3p
hsa-miR-6506-5p hsa-miR-515-5p hsa-miR-3187-5p hsa-miR-3934-5p hsa-miR-329-3p hsa-miR-770-5p hsa-miR-5591-5p hsa-miR-7108-5p hsa-miR-4324 hsa-miR-369-3p hsa-miR-1205 hsa-miR-21-3p hsa-miR-4300 hsa-miR-3929 hsa-miR-766-5p hsa-miR-769-3p hsa-miR-129-2-3p hsa-miR-4257 hsa-miR-3613-3p hsa-miR-5699-5p hsa-miR-603 hsa-miR-30e-3p hsa-miR-10a-5p hsa-miR-4652-3p hsa-miR-766-3p
hsa-miR-4684-5p hsa-miR-1260a hsa-miR-7703 hsa-miR-1909-3p hsa-miR-4476 hsa-miR-612 hsa-miR-5692b hsa-miR-505-5p hsa-miR-6827-3p hsa-miR-5009-5p hsa-miR-4480 hsa-miR-98-5p hsa-miR-4475 hsa-miR-4726-3p hsa-miR-490-3p hsa-miR-6892-5p hsa-miR-149-5p hsa-miR-6889-3p hsa-miR-1180-3p hsa-miR-4712-5p hsa-miR-6511a-5p hsa-miR-4755-3p hsa-miR-378g hsa-miR-1910-3p hsa-miR-18a-3p
hsa-miR-4769-3p hsa-miR-8485 hsa-miR-3926 hsa-miR-6827-5p hsa-miR-298 hsa-miR-1260b hsa-miR-4687-5p hsa-miR-516b-5p hsa-miR-221-3p hsa-miR-579-3p hsa-miR-24-3p hsa-miR-663b hsa-let-7b-5p hsa-miR-20b-5p hsa-miR-664a-3p hsa-miR-7160-5p hsa-miR-890 hsa-miR-6514-3p hsa-miR-484 hsa-miR-5007-3p hsa-miR-6836-5p hsa-miR-7-5p hsa-miR-378a-5p hsa-miR-16-5p
